Organism: Homo sapiens
Source: Harmonizome dataset GeneSigDB Published Gene Signatures
Set type: PubMedID
Association: gene-PubMedID associations by PubMedID of publication reporting gene signature
Measurement: association by data aggregation

Genes (8):
JUP, PGA5, PPP1R1C, ZNF300, MRPS34, OPHN1, YWHAB, RPN2

Gene list: 16371738-Table4
Study: PMID:16371738
Link: http://genesigdb.org/genesigdb/signaturedetail.jsp?signatureId=16371738-Table4
